Organism: Homo sapiens
Source: DisGeNET, all sources
Class: Finding

Score 0.1 to 0.3 (7):
- FGFR3 (fibroblast growth factor receptor 3)
- MAN2B1 (mannosidase alpha class 2B member 1)
- CUL7 (cullin 7)
- OBSL1 (obscurin like cytoskeletal adaptor 1)
- TRPV4 (transient receptor potential cation channel subfamily V member 4)
- CCDC8 (coiled-coil domain containing 8 subunit of 3M complex)
- KLC4 (kinesin light chain 4)

Disease: Increased vertebral height
UMLS: C1864853
